Organism: Homo sapiens
Source: ChEA3, GTEx co-expression library
Content: the 300 genes whose expression follows the factor's most closely across GTEx samples

Co-expressed genes (300):
CNPY1, EN2, KCNK9, UNCX, ZIC2, CACNA1A, ZIC3, ZIC4, ZIC5, CRTAM, TMEM145, PPFIA4, PRR35, CCDC175, AKAIN1, GRM4, MTCL1, ALS2, TMEM266, KCNC1, NEUROD1, MMP24, SHF, TRIM67, MYT1,
VSX1, STRC, CBLN1, SRRM3, TLX3, TIAM1, BARHL1, MIR124-1HG, SLC35F4, GABRA6, MDGA1, MTCL2, CAMKK2, CBLN3, TMEM178A, XKR7, CHN2, SRRM4, TMC2, LINC02054, ZIC1, PAX6, PKD1, GABRD, LINC00304,
SHISA8, GRIN2C, ZFYVE28, ETV1, TFAP2E, MICAL2, GRM1, NPTX1, SLC8A2, FGF17, FAT2, SYT2, RBFOX3, OTX2, CKMT1B, FSTL5, CAMK4, WSCD2, NRXN2, ZBTB18, MAB21L1, DAB2IP, TLE2, CCNP, ZNF521,
ADAM11, NEUROD2, ZP2, TRIM3, ADAM22, ENO2, PRRT2, BRICD5, SLC6A7, C20orf204, PLK5, PAXIP1, MEGF11, TMEM132E, KCTD2, PCDHA8, MCF2L, KCNAB3, RGS11, PCDHGC4, SKOR1, NREP, KCND2, GRIK2, CA10,
CDH22, GACAT2, CLVS2, TNFRSF25, PRKCZ-AS1, FGF3, ZNF702P, LCN8, RNF112, CARMIL3, DISP2, CHD7, STXBP5L, FAM131C, KLHL3, GPR137C, LINC02010, GALNT9, PPIP5K1, UBAP1L, ACAP3, VAX2, DIRAS2, GLCE, RELN,
TUBB4A, NRXN3, SCN2A, IGLON5, PKIB, OR1F1, TMEM151B, LINC01772, ZNF382, RIT2, RAB37, CALN1, AMER3, HECTD4, CCDC177, CACNG2, SPTBN4, ABCG4, MAPK8IP3, TRIM9, PCLO, CERS5, MORN1, PISD, RASGEF1C,
CROCCP3, SYT4, CLK4, ELAVL3, SLC22A31, SH3GL2, ABLIM1, POLB, SCRT2, PLEKHD1, VWC2, MAST1, PAK5, MADD, NPFFR1, KIAA0087, ANK3, STXBP1, STARD4-AS1, HPCAL1, VPS53, ANKS6, KCNA1, DGCR5, COL13A1,
CDH15, ZNF30, TRIM11, SRGAP3, ADAM20P1, SYNGR1, CDH18, PHEX-AS1, CELSR3, PTPRR, L1CAM, ARHGEF33, KIAA0513, RPAP2, LRRC74BNL, GPR83, CADPS2, RAB26, PCDHA5, GRIA4, OIP5-AS1, ARVCF, KRTAP5-AS1, IGSF21, TRMT9B,
MAP3K12, GNG13, CNTN6, SLC12A5, EPB41, STRCP1, KCNK1, SFI1, LZTS3, KCNJ3, TSPAN9, YPEL4, RIMS1, UNC80, SSPOP, SLC1A6, POLR3F, KCNT1, CADM3, FGF9, RHBDL1, TRIM46, PSD3, ADAMTS18, TRPM3,
NHLH2, PVALEF, GRID2, SPHKAP, STX1B, GRAMD1B, CPLX4, PRCD, KLC2, IGDCC3, IQSEC3, HTR5A, RTN4R, PTH2, SYNE1, SKI, PCDHA11, LINC02693, KDM4C, SAMD14, TMEM120B, CRTC1, PCBP4, RASGRF1, CDR2L,
ATP6V1G2, MKRN2OS, SBK1, PPM1H, SNAP25, MICAL3, MAPKBP1, AJM1, PCDHA2, ZNF337, LINC02110, ZNF549, PCBP3, COL27A1, UBASH3B, NISCH, GPR158, LDLRAP1, LINC02552, TRANK1, PVALB, RUNX1T1, GRIPAP1, NMNAT2, NDUFA6-DT,
ASIC3, PCDHA9, ATP2B2, SPTAN1, KCTD8, SS18L1, TENM1, MATCAP1, PDZD7, ACP7, ZNF157, LUC7L3, GOLGA7B, GPR148, DHDDS, SPOCK2, PPP2R5B, TDRKH-AS1, ZNF493, CLSTN3, CPNE9, GPR162, C2CD5, LGALS16, HCN3

Transcription factor: BARHL2 (BarH like homeobox 2)
